Organism: Homo sapiens
Source: Enrichr library PheWeb 2019
Set type: genes mapped to variants associated with a trait
Resource: http://pheweb.sph.umich.edu/

Genes (31):
AJAP1, C1orf141, CCDC85A, CCDC91, CDH7, CLEC16A, CNTNAP4, COX6A1P2, CTD-3088G3.8, EXOC2, FOXF1, GBGT1, IL23R, IRF4, KLK3, MBOAT1, MIR3667HG, NXPH2, PTPRG, RAD51B, RBFOX1, SEC24B, SLC45A2, SP3, STK35,
TMTC2, TRPM7, TSNARE1, USP50, USP8, UTP25

Gene list: Degenerative skin conditions and other dermatoses
